# translation release factor activity (GO:0003747)

Organism: Homo sapiens
Source: miEAA, GO Annotations indirect mature

microRNAs (66):
- hsa-miR-20a-5p
- hsa-miR-6864-3p
- hsa-miR-449c-5p
- hsa-miR-7107-3p
- hsa-miR-7977
- hsa-miR-4287
- hsa-miR-4736
- hsa-miR-4685-3p
- hsa-miR-17-5p
- hsa-miR-769-5p
- hsa-miR-4465
- hsa-miR-218-5p
- hsa-miR-552-5p
- hsa-miR-5088-3p
- hsa-miR-205-3p
- hsa-miR-6893-5p
- hsa-miR-519d-3p
- hsa-miR-1910-3p
- hsa-miR-2682-5p
- hsa-miR-1298-5p
- hsa-miR-3672
- hsa-miR-6753-3p
- hsa-miR-1297
- hsa-miR-20b-5p
- hsa-miR-205-5p
- hsa-miR-6513-3p
- hsa-miR-374c-3p
- hsa-miR-6884-5p
- hsa-miR-6511a-5p
- hsa-miR-6500-3p
- hsa-miR-3614-5p
- hsa-miR-6808-5p
- hsa-miR-383-3p
- hsa-miR-302c-5p
- hsa-let-7b-5p
- hsa-miR-26a-5p
- hsa-miR-125b-5p
- hsa-miR-576-3p
- hsa-miR-6801-5p
- hsa-miR-4786-5p
- hsa-miR-4649-3p
- hsa-miR-4275
- hsa-miR-183-5p
- hsa-miR-128-3p
- hsa-miR-485-5p
- hsa-miR-873-5p
- hsa-miR-204-5p
- hsa-miR-5197-5p
- hsa-miR-423-3p
- hsa-miR-3159
- hsa-miR-34b-5p
- hsa-miR-6832-3p
- hsa-miR-1827
- hsa-miR-8055
- hsa-miR-653-5p
- hsa-miR-7160-5p
- hsa-miR-494-3p
- hsa-miR-1306-5p
- hsa-miR-302f
- hsa-miR-361-5p
- hsa-miR-3686
- hsa-miR-26b-5p
- hsa-miR-940
- hsa-miR-211-5p
- hsa-miR-93-5p
- hsa-miR-106b-5p
